Gene list: myeloid cell activation involved in immune response
Species: Homo sapiens
Database: Harmonizome dataset GO Biological Process Annotations
Description: A change in the morphology or behavior of a myeloid cell resulting from exposure to an activating factor such as a cellular or soluble ligand, leading to the initiation or perpetuation of an immune response. (Gene Ontology, GO_0002275)
Link: http://amigo.geneontology.org/amigo/term/GO:0002275
Set type: biological process
Association: gene-biological process associations from curated gene annotations
Measurement: association by literature curation

Genes (33):
PIK3CD VAMP2 CPLX2 CHGA TICAM1 RASGRP1 SYK STXBP3 PYCARD STX11 CX3CR1 KIT PLA2G3 PI4K2A PIK3CG DOCK2 MYO1F S100A13 STXBP2 TYROBP MILR1 MRGPRX2 ANXA3 LAT2 LBP
SBNO2 CCL3 TLR3 PRKCE LAT VAMP7 VAMP8 FCER1G
